PMC8266679-41388 2021 1887 MOESM4 ESM.xlsx-Supplementary Table 1-List Of 109 R1881-induced AR Interactor Proteins With Their Statistical Data From R1881 To EtOH Comparison In Limma And Raw MS Results AR
Homo sapiens, Enrichr library Rummagene transcription factors

Study: PMC8266679
Set type: gene sets mined from supplementary tables of open-access papers
Resource: https://rummagene.com/

Genes (106):
ADNP, APEX1, AR, ARID1A, ARNT, BPTF, BRD1, CHD4, CHD5, CKB, CPSF6, DDX5, DEK, GATAD2B, H1-4, H2AC12, H2AC18, H2AC19, H2AC20, H2AC21, H2AC25, H2AC4, H2AC7, H2AC8, H2AJ,
H2AX, H2AZ2, H3-3A, H3-5, H3C13, H3C14, H3C15, HDGFL3, HMGB1, HMGB2, HMGN2, HNRNPA0, HNRNPA1, HNRNPA1L2, HNRNPA1L3, HNRNPH3, HNRNPL, HNRNPM, HOXB13, HP1BP3, KAT7, KDM3B, LMNA, MBNL1, MCM3,
MEN1, MIF, MTA1, NCOR1, NCOR2, NDRG1, NFIX, NKX3-1, NONO, NUMA1, PARP1, PCBP1, PDS5A, PDS5B, PGK1, PGK2, PHIP, POLR2B, PPIA, PRKDC, PRPF8, PTBP1, PTCD3, RAI1, RBM14,
RBM14-RBM4, RBM33, REPIN1, RPA1, SIM2, SLC12A3, SMARCA4, SMARCC1, SMARCC2, SMC1A, SMC3, SRRT, STIP1, SUMO1, SUMO2, SUMO3, SUPT16H, TARDBP, TBL1XR1, TMPO, TOP1, TRIM28, TRIM33, UHRF2, VAMP5,
XRCC5, XRCC6, XRN2, ZFR, ZNF608, ZNF652
